Organism: Mus musculus
Source: Enrichr library KOMP2 Mouse Phenotypes 2022
Set type: genes associated with a phenotype
Resource: https://www.mousephenotype.org/

Genes (14):
- Alg6 (ALG6 alpha-1,3-glucosyltransferase)
- Folr1 (folate receptor alpha)
- Faf2 (Fas associated factor family member 2)
- Nr6a1 (nuclear receptor subfamily 6, group A, member 1)
- Ipo9 (importin 9)
- Alg10 (ALG10 alpha-1,2-glucosyltransferase)
- Uggt1 (UDP-glucose glycoprotein glucosyltransferase 1)
- Mtap (methylthioadenosine phosphorylase)
- Pigq (phosphatidylinositol glycan anchor biosynthesis, class Q)
- Krit1 (KRIT1, ankyrin repeat containing)
- Dbn1 (drebrin 1)
- Bmp4 (bone morphogenetic protein 4)
- Slc25a3 (solute carrier family 25 (mitochondrial carrier, phosphate carrier), member 3)
- Ift172 (intraflagellar transport 172)

Gene list: Abnormal Allantois Morphology (MP:0001726)
